Organism: Saccharomyces cerevisiae S288C
Source: Alliance of Genome Resources disease annotations
Evidence codes: IEA electronic annotation

Associated genes (1):
- MDR1 (GTPase-activating protein MDR1): implicated via orthology, IEA based on TBC1D8B (Hsa), Tbc1d8-9 (Dme), Tbc1d8b (Mmu)

Disease: nephrotic syndrome type 20
A familial nephrotic syndrome that has material basis in X-linked renal disorder characterized by onset of steroid-resistant nephrotic syndrome and proteinuria in the first years of life in affected males.
Identifier: DOID:0070357
Synonyms: NPHS20; TBC1D8B-RELATED CONDITION
Parent terms: is a familial nephrotic syndrome
